POLD4 (Homo sapiens): relations recorded in curated interaction databases

POLD4 interacts with BRD4 (BioGRID) [PMID 32416067]; DTL (BioGRID) [PMID 24022480]; HNF4A (BIND) [PMID 14988562]; MAX (BIND) [PMID 12808131]; MYC (BIND) [PMID 12808131]; PCNA (IntAct/BioGRID/HPRD) [PMID 16510448, 24022480]; POLD1 (IntAct/BioGRID) [PMID 12403614, 16510448, 26496610, 31449058, 33961781]; POLD2 (IntAct/BioGRID) [PMID 12403614, 16510448, 28514442, 31449058, 33961781]; POLD3 (IntAct/BioGRID) [PMID 12403614, 16510448, 31449058]; POLE (BioGRID) [PMID 21705323]; POLE2 (BioGRID) [PMID 21705323]; RNF8 (BioGRID) [PMID 23233665]; SEC23IP (HPRD) [PMID 16510448]; SPRTN (BioGRID) [PMID 23254330]; STK25 (HPRD) [PMID 15670210]; TAF1 (BIND) [PMID 12808131]; WRNIP1 (IntAct) [PMID 15670210].
POLD4 is affected by tetra-mu3-sulfido-tetrairon (IntAct) [PMID 14681455, 20334433, 31449058].
POLD4 is in a complex with LIG1 (CORUM) [PMID 9563011]; PCNA (CORUM) [PMID 9114436, 9279361, 9563011, 11328591, 11968016]; POLA1 (CORUM) [PMID 9114436, 9279361, 9563011, 11968016]; POLA2 (CORUM) [PMID 9114436, 9279361, 9563011, 11968016]; POLD1 (IntAct/CORUM) [PMID 9114436, 9279361, 9563011, 11328591, 11968016, 14681455 and 2 more]; POLD2 (IntAct/CORUM) [PMID 9114436, 9279361, 9563011, 11328591, 11968016, 14681455 and 2 more]; POLD3 (IntAct/CORUM) [PMID 9114436, 9279361, 9563011, 11328591, 11968016, 14681455 and 2 more]; POLE (CORUM) [PMID 9114436, 9563011, 11968016]; POLE2 (CORUM) [PMID 9114436, 9563011, 11968016]; POLE3 (CORUM) [PMID 9114436, 9563011, 11968016]; POLE4 (CORUM) [PMID 9114436, 9563011, 11968016]; PRIM1 (CORUM) [PMID 9114436, 9279361, 9563011, 11968016]; PRIM2 (CORUM) [PMID 9114436, 9279361, 9563011, 11968016]; RFC1 (CORUM) [PMID 9114436, 9279361, 9563011, 11968016]; RPA1 (CORUM) [PMID 9114436, 9279361, 11968016]; TOP1 (CORUM) [PMID 9114436, 9279361, 11968016]; TOP2A (CORUM) [PMID 9114436, 9279361, 11968016].